kyphosis
Drosophila melanogaster, Alliance of Genome Resources disease annotations

A bone structure disease that has material basis in an abnormal curvature located in vertebral column.

Identifier: DOID:4667
Synonyms: kyphoses; kyphosis deformity of spine
Parent terms: is a Spinal Curvatures
Child terms with annotated genes: Kahrizi syndrome (1); parastremmatic dwarfism (2); Scheuermann's disease (1); Kyphoscoliosis (1)
Evidence codes: IEA electronic annotation

Associated genes (1):
- Elp1 (Elongator complex protein 1): implicated via orthology, IEA based on ELP1 (Hsa)

Further genes annotated to more specific terms (5):
CG7840 Fkbp14 iav nan NfI
